Organism: Homo sapiens
Source: miEAA, miRWalk GO mature

microRNAs (7):
hsa-miR-375-3p, hsa-miR-193b-3p, hsa-miR-331-3p, hsa-miR-615-3p, hsa-miR-93-5p, hsa-miR-1-3p, hsa-miR-124-3p

microRNA set: GO0016052 carbohydrate catabolic process
